Organism: Mus musculus
Source: CellMarker 2.0
Tissue: Intestine
Condition: normal

Marker genes (3):
- Cxcr2 (C-X-C motif chemokine receptor 2): experiment (PMID 32923152)
- Ncf4 (neutrophil cytosolic factor 4): experiment (PMID 32923152)
- Ppbp (pro-platelet basic protein): experiment (PMID 32923152)

Cell type: Neutrophil, Intestine
Cell Ontology: CL:0000775
Papers: Colon-specific immune microenvironment regulates cancer progression versus rejection. Oncoimmunology 2020 (PMID 32923152)
